# fatty acid elongase activity

Organism: Gallus gallus
Source: Gene Ontology annotations
Aspect: molecular function
Evidence codes: IBA biological aspect of ancestor; IEA electronic annotation; IMP mutant phenotype

Catalysis of the reaction: a very-long-chain acyl-CoA + H+ + malonyl-CoA = a very-long-chain 3-oxoacyl-CoA + CO2 + CoA. This reaction is the first (condensation) step of the four-step fatty acid elongation cycle in the endoplasmic reticulum that extends fatty acids of C-16 or longer with an additional 2-C unit.

Genes annotated directly (2):
- ELOVL2 (ELOVL fatty acid elongase 2): enables, IMP (has input icosapentaenoic acid; has output (4Z,7Z,10Z,13Z,16Z)-docosa-4,7,10,13,16-pentaenoic acid; has input (4Z,7Z,10Z,13Z,16Z)-docosa-4,7,10,13,16-pentaenoic acid; has output tetracosapentaenoic acid) PMID:23173174; IEA; IBA
- ELOVL5 (ELOVL fatty acid elongase 5): enables, IEA; IBA

Genes annotated directly: enables, IEA (5):
ELOVL1, ELOVL3, ELOVL4, ELOVL6, ELOVL7

Identifier: GO:0009922
Synonyms: elongation of very long chain fatty acids activity; ELOVL; very-long-chain 3-ketoacyl-CoA synthase; very-long-chain 3-oxoacyl-CoA synthase; very-long-chain beta-ketoacyl-CoA synthase
Parent terms: is a acyltransferase activity, transferring groups other than amino-acyl groups
